oligosaccharide catabolic process
Macaca mulatta, Gene Ontology annotations

The chemical reactions and pathways resulting in the breakdown of oligosaccharides, molecules with between two and (about) 20 monosaccharide residues connected by glycosidic linkages.

Identifier: GO:0009313
Synonyms: oligosaccharide breakdown; oligosaccharide catabolism; oligosaccharide degradation
Parent terms: is a oligosaccharide metabolic process; is a carbohydrate catabolic process
Child terms with annotated genes: disaccharide catabolic process (5)
Aspect: biological process
Evidence codes: IBA biological aspect of ancestor; IEA electronic annotation

Genes annotated directly (3):
- MAN2C1 (mannosidase alpha class 2C member 1): involved in, IBA
- CTBS (chitobiase): involved in, IBA
- MAN2B2 (mannosidase alpha class 2B member 2): involved in, IEA

Genes annotated directly: involved in, IBA; IEA (4):
NEU1, NEU2, NEU3, NEU4

Further genes annotated to more specific terms (5):
LCT, MGAM, MGAM2, SI, TREH
